# KP4

Organism: Homo sapiens
Source: Harmonizome dataset CCLE Cell Line Gene Mutation Profiles
Set type: cell line
Association: gene-cell line associations by mutation of gene in cell line
Measurement: gene mutation by hybrid capture sequencing

A immortal human cell line cell that has the characteristics: Pancreatic ductal cell carcinoma. Mother cell line of KP4-1, -2, and -3. (Cell Line Ontology, CLO_0050109)

Genes (107):
AAK1 ADAM28 ADGRB1 ADGRG4 AKAP12 ALPK1 ATP10A ATRX BIRC6 CACNB2 CARD10 CDH1 CHL1 CLTCL1 CNTN5 COL18A1 CREB3L2 CTBP2 CXCL12 DACH1 DLL1 DNMT3B DRD2 EPHA6 FANCI
FGFR3 FLI1 FLT4 FMO4 FN1 FOXP1 GAB1 GRIA3 GUCY2C HIF1A HNF1A HNRNPA2B1 HSP90AB1 HSP90B1 IL21R ILK ITGB4 ITPR2 KAT6A KRAS KSR2 LRP2 MAML3 MAP2K1 MAP3K1
MAP3K14 MAP3K20 MAP3K4 MAP3K5 MAST4 MCM3AP-AS1 MED13L MEF2A MLLT6 MYLK MYO3A NCAM1 NCOA3 NEK3 NFIA NFKB1 NLK NOS2 NOTCH4 NPM1 NR1H2 NUP210 PAX3 PDGFRA PGR
PHOX2B PIK3C2A PIK3R4 PKN3 PLD1 PRKCA PRKCI PRKDC PTCH2 RECQL4 RGL4 RIPK4 RPS6KB1 RPS6KL1 RPTOR SIRT1 STK17B STK31 TEC TFR2 TGFB2 TIAM1 TIE1 TLK1 TMEM123
TNFRSF11B TP63 TRIM37 TRIP11 TSHR TTN VEGFC
